citrate:succinate antiporter activity
Bos taurus, Gene Ontology annotations

Enables the transfer of a solute or solutes from one side of a membrane to the other according to the reaction: citrate(out) + succinate(in) = citrate(in) + succinate(out).

Identifier: GO:0015515
Parent terms: is a succinate transmembrane transporter activity; is a antiporter activity; is a citrate secondary active transmembrane transporter activity
Aspect: molecular function
Evidence codes: EXP inferred from experiment

Genes annotated directly (1):
- SLC25A1 (solute carrier family 25 member 1): enables, EXP PMID:2549027
